cell cycle switching
Arabidopsis thaliana, Gene Ontology annotations

The process in which a cell switches cell cycle mode.

Identifier: GO:0060184
Parent terms: is a cell cycle process
Aspect: biological process
Evidence codes: IMP mutant phenotype

Genes annotated directly (1):
- SRD2 (snRNA activating complex family protein): involved in, IMP PMID:9389671
